Cholestasis progressive familial intrahepatic 2
Homo sapiens, Enrichr library Rare Diseases GeneRIF Gene Lists

Set type: genes associated with a disease
Resource: https://www.ncbi.nlm.nih.gov/gene/about-generif

Genes (18):
ABCB1, ABCB11, ABCB4, ABCC3, ATP8B1, CDC50A, EBI3, ENPP2, HNF4A, IL12A, LAMP2, MYO5B, NR1H4, NR5A2, PRKCZ, SLC10A2, SLC1A2, TJP2
